Organism: Homo sapiens
Source: miEAA, MNDR precursor

microRNAs (1):
hsa-mir-9-1

microRNA set: Methylmalonic acidemia
